squamo-parietal suture
Mus musculus, Alliance of Genome Resources curated wild-type expression

Identifier: EMAPA:19228
Parent terms: is a cranial suture
Aspect: anatomical structure

Genes expressed here (2):
- Bcl11b (B cell leukemia/lymphoma 11B): (TS26, immunohistochemistry) PMID:25511173
- Fgf20 (fibroblast growth factor 20): (TS25, RNA in situ) PMID:11900978
